Organism: Mus musculus
Source: Gene Ontology annotations
Aspect: molecular function
Evidence codes: IEA electronic annotation; ISO sequence orthology; ISS sequence or structural similarity

Genes annotated directly (2):
- Impa1 (inositol (myo)-1(or 4)-monophosphatase 1): enables, ISS; IEA; ISO
- Impa2 (inositol monophosphatase 2): enables, ISS; IEA; ISO

GO term: glucose-1-phosphatase activity
Catalysis of the reaction: alpha-D-glucose 1-phosphate + H2O = D-glucose + phosphate.
Identifier: GO:0008877
Parent terms: is a sugar-phosphatase activity
